Permanent neonatal diabetes mellitus
Homo sapiens, Enrichr library Rare Diseases AutoRIF Gene Lists

Set type: genes associated with a disease
Resource: https://amp.pharm.mssm.edu/geneshot/

Genes (59):
- ABCC8 (ATP binding cassette subfamily C member 8)
- AGA (aspartylglucosaminidase)
- BAD (BCL2 associated agonist of cell death)
- CACNA1C (calcium voltage-gated channel subunit alpha1 C)
- CDK4 (cyclin dependent kinase 4)
- CHGA (chromogranin A)
- CHGB (chromogranin B)
- EIF2AK3 (eukaryotic translation initiation factor 2 alpha kinase 3)
- ERN1 (endoplasmic reticulum to nucleus signaling 1)
- FOXA2 (forkhead box A2)
- FOXP3 (forkhead box P3)
- G6PC2 (glucose-6-phosphatase catalytic subunit 2)
- GATA4 (GATA binding protein 4)
- GATA6 (GATA binding protein 6)
- GCK (glucokinase)
- GIPR (gastric inhibitory polypeptide receptor)
- GK (glycerol kinase)
- GLIS3 (GLIS family zinc finger 3)
- HBA1 (hemoglobin subunit alpha 1)
- HHEX (hematopoietically expressed homeobox)
- HNF1A (HNF1 homeobox A)
- HNF1B (HNF1 homeobox B)
- HNF4A (hepatocyte nuclear factor 4 alpha)
- HP (haptoglobin)
- IAPP (islet amyloid polypeptide)
- IER3IP1 (immediate early response 3 interacting protein 1)
- IL2RA (interleukin 2 receptor subunit alpha)
- INS (insulin)
- ISL1 (ISL LIM homeobox 1)
- KCNJ11 (potassium inwardly rectifying channel subfamily J member 11)
- KIT (KIT proto-oncogene, receptor tyrosine kinase)
- LRBA (LPS responsive beige-like anchor protein)
- MAK (male germ cell associated kinase)
- MARCO (macrophage receptor with collagenous structure)
- MEN1 (menin 1)
- MNX1 (motor neuron and pancreas homeobox 1)
- NEUROD1 (neuronal differentiation 1)
- NEUROG3 (neurogenin 3)
- NKX2-1 (NK2 homeobox 1)
- NKX6-1 (NK6 homeobox 1)
- NONO (non-POU domain containing octamer binding)
- NOTUM (notum, palmitoleoyl-protein carboxylesterase)
- PAX6 (paired box 6)
- PAX8 (paired box 8)
- PBX1 (PBX homeobox 1)
- PDX1 (pancreatic and duodenal homeobox 1)
- PTF1A (pancreas associated transcription factor 1a)
- REN (renin)
- RFX6 (regulatory factor X6)
- SLC19A2 (solute carrier family 19 member 2)
- SLC2A2 (solute carrier family 2 member 2)
- SLC5A2 (solute carrier family 5 member 2)
- SOX17 (SRY-box transcription factor 17)
- SOX4 (SRY-box transcription factor 4)
- SOX9 (SRY-box transcription factor 9)
- TCF7L2 (transcription factor 7 like 2)
- TYR (tyrosinase)
- XBP1 (X-box binding protein 1)
- ZFP57 (ZFP57 zinc finger protein)
